Organism: Mus musculus
Source: miEAA, GO Annotations indirect mature

microRNAs (2):
mmu-miR-181a-5p mmu-miR-7b-5p

microRNA set: linoleoyl-CoA desaturase activity (GO:0016213)
